microRNA set: GO0030513 positive regulation of bmp signaling pathway
Species: Homo sapiens
Database: miEAA, miRWalk GO mature

microRNAs (79):
- hsa-miR-92a-3p
- hsa-miR-7-5p
- hsa-let-7e-5p
- hsa-miR-19b-3p
- hsa-miR-192-5p
- hsa-miR-324-5p
- hsa-miR-215-5p
- hsa-miR-98-5p
- hsa-miR-17-5p
- hsa-miR-339-5p
- hsa-miR-199a-5p
- hsa-miR-199b-5p
- hsa-miR-625-5p
- hsa-miR-17-3p
- hsa-miR-652-3p
- hsa-miR-146a-5p
- hsa-let-7a-5p
- hsa-miR-181d-5p
- hsa-miR-124-3p
- hsa-miR-421
- hsa-miR-144-3p
- hsa-miR-484
- hsa-miR-93-5p
- hsa-miR-18a-5p
- hsa-miR-140-5p
- hsa-miR-100-5p
- hsa-miR-10b-5p
- hsa-miR-296-3p
- hsa-miR-34c-5p
- hsa-miR-128-3p
- hsa-miR-23b-3p
- hsa-miR-145-5p
- hsa-miR-200a-3p
- hsa-miR-19a-3p
- hsa-miR-181c-5p
- hsa-miR-577
- hsa-miR-130a-3p
- hsa-miR-1301-3p
- hsa-miR-181a-5p
- hsa-miR-93-3p
- hsa-miR-222-3p
- hsa-miR-182-5p
- hsa-miR-30a-3p
- hsa-miR-129-5p
- hsa-miR-224-5p
- hsa-miR-183-5p
- hsa-miR-92b-3p
- hsa-miR-27b-3p
- hsa-miR-200b-3p
- hsa-miR-155-5p
- hsa-miR-375-3p
- hsa-miR-516a-5p
- hsa-miR-205-5p
- hsa-miR-26a-5p
- hsa-miR-301a-3p
- hsa-miR-21-5p
- hsa-miR-20a-5p
- hsa-miR-24-3p
- hsa-miR-181b-5p
- hsa-miR-449a
- hsa-miR-148b-3p
- hsa-miR-335-5p
- hsa-miR-130b-3p
- hsa-miR-1-3p
- hsa-miR-516a-3p
- hsa-miR-542-3p
- hsa-miR-326
- hsa-miR-524-5p
- hsa-let-7b-5p
- hsa-miR-34a-5p
- hsa-miR-34b-3p
- hsa-miR-30a-5p
- hsa-miR-186-5p
- hsa-miR-26b-5p
- hsa-miR-302c-3p
- hsa-miR-483-3p
- hsa-miR-23a-3p
- hsa-miR-454-3p
- hsa-miR-744-5p
